Organism: Bos taurus
Source: Gene Ontology annotations
Aspect: biological process
Evidence codes: IBA biological aspect of ancestor; IEA electronic annotation

Genes annotated directly (1):
- LRRC23 (leucine rich repeat containing 23): involved in, IBA; IEA

GO term: radial spoke assembly
The aggregation, arrangement and bonding together of a set of components to form the radial spoke, a protein complex that links the outer microtubule doublet of the ciliary or flagellum axoneme with the sheath that surrounds the central pair of microtubules.
Identifier: GO:0062177
Parent terms: is a protein-containing complex assembly; part of axoneme assembly
